larval anterior commissure
Drosophila melanogaster, Alliance of Genome Resources curated wild-type expression

Most anterior of the two main commissures found in each neuromere (the only commissure in A9) of the larval ventral nerve cord (Landgraf et al., 2003; Birkholz et al., 2015). In some segments, at some stages these can be further divided into multiple components along the dorsal-ventral axis (Truman et al., 2004; Birkholz et al., 2015; Hartenstein et al., 2018).

Identifier: FBbt:00001105
Synonyms: aC; embryonic/larval anterior commissure
Parent terms: is a symmetrical commissure; part of larval central nervous system

Genes expressed here (13):
- bif (bifocal): (embryonic stage 17, immunohistochemistry) PMID:9271427; (embryonic stage 14, immunohistochemistry) PMID:9271427; 2 more
- CadN (Cadherin-N): (embryonic stage, immunohistochemistry) PMID:9247265
- Con (Connectin): (embryonic stage, protein expression) PMID:1505024
- dlg1 (discs large 1): (embryonic stage 13, immunohistochemistry) PMID:18501681; (embryonic stage 17, immunohistochemistry) PMID:18501681; 3 more
- drl (derailed): (embryonic stage, RNA in situ) PMID:18539923; (embryonic stage, immunohistochemistry) PMID:7603568
- Fas1 (Fasciclin 1): (embryonic stage 15, immunohistochemistry) PMID:3370670; (embryonic stage 16, immunohistochemistry) PMID:3370670; 1 more
- otk (off-track): (embryonic stage 17, immunohistochemistry) PMID:1371458
- Pak (p21-activated kinase): (embryonic stage 12, immunohistochemistry) PMID:8628256; (embryonic stage 13, immunohistochemistry) PMID:8628256; 5 more
- Ptp99A (Protein tyrosine phosphatase 99A): (embryonic stage 15, immunohistochemistry) PMID:1662390; (embryonic stage 16, immunohistochemistry) PMID:1662390; 3 more
- Sdc (Syndecan): (embryonic stage 16, immunohistochemistry) PMID:8159748
- sli (slit): (embryonic stage 16, immunohistochemistry) PMID:17565966
- Ten-m (Tenascin major): (embryonic stage 14, immunohistochemistry) PMID:8070401; (embryonic stage 15, immunohistochemistry) PMID:8070401; 2 more
- Wnt5 (Wnt oncogene analog 5): (embryonic stage 13, immunohistochemistry) PMID:15282154; (embryonic stage 15, immunohistochemistry) PMID:15282154; 2 more
